# centrosome duplication

Organism: Danio rerio
Source: Gene Ontology annotations
Aspect: biological process
Evidence codes: IBA biological aspect of ancestor; IEA electronic annotation; IMP mutant phenotype; ISS sequence or structural similarity

The replication of a centrosome, a structure comprised of a pair of centrioles and peri-centriolar material from which a microtubule spindle apparatus is organized.

Genes annotated directly (5):
- usp33 (ubiquitin specific peptidase 33): involved in, ISS
- chordc1b (cysteine and histidine rich domain containing 1b): involved in, IBA
- sass6 (SAS-6 centriolar assembly protein): acts upstream of or within, IMP PMID:17950723
- cep192 (centrosomal protein 192): involved in, IEA
- cp110 (centriolar coiled-coil protein 110): involved in, IEA

Further genes annotated to more specific terms (10):
cetn2, cep63, poc1b, plk4, cep135, rttn, si:dkey-243i1.1, si:ch211-140l13.3, cetn4, cntrob

Identifier: GO:0051298
Synonyms: centrosome replication
Parent terms: is a cell cycle process; part of centrosome cycle
Child terms with annotated genes: centriole replication (12)
